# URL_297, allen brain

Organism: Homo sapiens
Source: Human Reference Atlas ASCT+B tables
Organ: allen brain
References: Siletti, Kimberly et al. 2022. "Transcriptomic diversity of cell types across the adult human brain." bioRxiv. https://doi.org/10.1101/2022.10.12.511898; https://doi.org/10.1101/2022.10.12.511898

Gene markers (1):
RBP3

Located in: midbrain (mesencephalon)
